Organism: Aspergillus nidulans FGSC A4
Source: Gene Ontology annotations
Aspect: biological process
Evidence codes: IEA electronic annotation; IMP mutant phenotype

Genes annotated directly (1):
- ANIA_03626 (phosphoribosylaminoimidazole carboxylase ADE2): acts upstream of or within, IMP PMID:14732264

Genes annotated directly: involved in, IEA (4):
- ade1 (bifunctional aminoimidazole ribotide synthase/glycinamide ribotide synthase)
- ANIA_01524 (methylenetetrahydrofolate dehydrogenase (NAD(+)))
- ANIA_10298 (O-phospho-L-serine:2-oxoglutarate transaminase)
- ANIA_10837 (amidophosphoribosyltransferase)

Further genes annotated to more specific terms (4):
ANIA_10753, ANIA_04739, aah1, ANIA_09083

GO term: purine nucleobase biosynthetic process
The chemical reactions and pathways resulting in the formation of purine nucleobases, one of the two classes of nitrogen-containing ring compounds found in DNA and RNA, which include adenine and guanine.
Identifier: GO:0009113
Synonyms: purine base anabolism; purine base biosynthesis; purine base biosynthetic process; purine base formation; purine base synthesis
Parent terms: is a purine nucleobase metabolic process; is a nucleobase biosynthetic process; is a purine-containing compound biosynthetic process
Child terms with annotated genes: purine nucleobase salvage (2); adenine biosynthetic process (4); hypoxanthine biosynthetic process (1)
